# NPC1L1

Organism: Homo sapiens
Source: Harmonizome dataset Pathway Commons Protein-Protein Interactions
Set type: interacting protein
Association: protein-protein associations from low-throughput or high-throughput protein-protein interaction data
Measurement: association by data aggregation

NPC1-like 1. The protein encoded by this gene is a multi-pass membrane protein. It contains a conserved N-terminal Niemann-Pick C1 (NPC1) domain and a putative sterol-sensing domain (SSD) which includes a YQRL motif functioning as a plasma membrane to trans-Golgi network transport signal in other proteins. This protein takes up free cholesterol into cells through vesicular endocytosis and plays a critical role in the absorption of intestinal cholesterol. It also has the ability to transport alpha-tocopherol (vitamin E). The drug ezetimibe targets this protein and inhibits the absorption of intestinal cholesterol and alpha-tocopherol. In addition, this protein may play a critical role in regulating lipid metabolism. Polymorphic variations in this gene are associated with plasma total cholesterol and low-density lipoprotein cholesterol (LDL-C) levels and coronary heart disease (CHD) risk. Alternatively spliced transcript variants encoding different isoforms have been found for this gene. [provided by RefSeq, Oct 2009] (NCBI Entrez Gene Database, 29881)

Genes (312):
PPIP5K2, MCM4, LUZP1, PDHA2, OTUD4, PHF6, NAV3, LGALS7B, SPATA31H1, ETV3, POLR3A, MYC, DHX58, SNX19, BRWD1, ACACB, MRTFA, WDFY3, ZC3H7B, RAB11FIP5, MAP1A, CNTN5, SMTN, UBTF, ZNF354B,
ARFGAP1, AJAP1, NFIL3, XKRX, MFHAS1, LIMS1, CDC26, INSM1, SETX, ABCA9, CSF1, PSMD2, SHANK2, TNPO1, SMC6, CPSF2, CNOT4, OBSCN, ZNF586, EP400, TRAK1, ERP44, CACNA1G, HNF1A, WIPF1,
TUFM, ACACA, KCNG3, USP10, MCTP2, CLEC11A, PDS5B, CDC42EP1, AGPAT1, CFL1, FAF2, TRRAP, CSMD2, PLEKHH1, TPH1, HADHB, UQCRFS1, CDK5RAP2, KALRN, SGO2, CEP170, RRP1B, NRDC, PKM, PRRC2A,
RPS21, TXN, CROCC, GTF3C4, PSMC1, KLF10, RPS27L, CNOT11, PTBP1, H2BC14, RPL26L1, AGK, PLOD2, DYNC1LI1, GPR158, SUCLG1, ARID5B, HK1, RPS2, ATP6V1D, SNRPD2, IGF2BP2, ERBIN, ADAMTS20, DDX47,
TRAP1, NPR1, DPM1, PPP2R3B, FRMD6, ZZEF1, ALPK3, SQOR, SACS, CTBP1, RBFOX2, MED12L, IL16, NCOR2, PPA2, ARID4B, MRGBP, ABRA, SBNO2, FLNA, ATP5PO, MUC3A, HNRNPC, JUN, CALCOCO2,
QPCTL, MAP3K1, SH3RF1, CKAP4, ATP5F1C, FN1, DDX51, USP48, HIRA, PDLIM4, ANLN, FAM117B, LGR4, H1-1, AHNAK, MYO1D, SIPA1L3, ITGAL, HOXA10, USP36, ACTC1, DENND6B, CAVIN3, PFDN2, PALD1,
GFPT1, TNFRSF18, BPTF, POP4, PLA2G4A, RAG1, MAP7D1, KARS1, EPC1, HSPB1, H2AC4, ZNF740, C4A, ABCB1, CFAP91, DACT1, BAHCC1, H2AZ1, MIDEAS, TNR, AHNAK2, TUBB3, ZFHX3, TRABD2A, IMMT,
LOX, KIF20B, CBFB, RAD50, RUNX1, DIRAS2, RBM39, OPHN1, ZBTB18, MIB1, TNS2, PRKAR1B, PRG4, MAGI1, CCM2L, DNAJB12, KIAA0319, CYBA, GSK3B, PRR11, SLC25A10, ABCA1, MTRF1, MYO18A, SHE,
MAST4, LRP1B, RFX7, FANCM, PREX2, BRD10, LBX2, MAP3K7, RRM1, KIF12, HSD17B4, RPS16, FOSL2, HCFC2, MAGEB10, IL1B, CALD1, ADNP, MATN4, MAX, MCF2L2, TMPRSS11A, FOXC2, KMT2A, FZR1,
NOMO2, ZNF106, CLSTN1, TBL2, CENPV, PADI2, ETV6, TUBA4A, SNRPF, NPTX2, KANK2, TEX2, BICRA, TAF2, CEP55, EXOSC1, ATM, BUB1, PITX2, PSMA3, GEMIN5, TDG, ST6GALNAC6, UBA52, SAMD9L,
NUP98, TRPM1, LCN12, LGALS1, CDV3, ZNF541, SMYD4, RUNX2, FERMT3, RPRD2, NCOR1, ELFN1, FRMPD4, PCBP2, PGD, CYP2U1, MAP3K5, RBM10, MUC5AC, NAIP, RIMS2, SEC11C, TUBB6, DIP2B, DENND3,
XYLT1, TENM2, FASTKD1, RBFA, TPP1, ZC3H18, SMARCA5, FZD10, TMEM131L, UBA1, YAF2, GABRR1, AIFM2, MRPL14, POLG, DNAH8, CTR9, PHF20, SUCLG2, CHAF1B, H3-3A, SDF4, ZBTB40, RALGAPA1, DDX24,
DYNLRB1, SYNE1, ARG1, SERPINH1, DUSP15, AP4B1, HOXB5, ZNF703, SDHA, EHHADH, RPP30, PML

Link: http://www.ncbi.nlm.nih.gov/gene/29881
